GO term: L-threonylcarbamoyladenylate synthase activity
Species: Escherichia coli K-12
Database: Gene Ontology annotations
Description: Catalysis of the reaction: L-threonine + hydrogencarbonate + ATP = L-threonylcarbamoyladenylate + diphosphate + H2O.
Identifier: GO:0061710
Parent terms: is a nucleotidyltransferase activity
Aspect: molecular function
Evidence codes: IBA biological aspect of ancestor; IDA direct assay; IEA electronic annotation

Genes annotated directly (2):
- tsaC (L-threonylcarbamoyladenylate synthase): enables, IDA PMID:23072323; IDA PMID:32385138; IEA; IBA
- yciO (putative RNA-binding protein YciO): enables, IDA PMID:37963869; IEA
